Gene list: Epithelial Cell Bladder Human
Species: Homo sapiens
Database: Enrichr library CellMarker 2024
Set type: marker genes of a cell type
Resource: http://bio-bigdata.hrbmu.edu.cn/CellMarker/

Genes (10):
CDH18, ITGA6, GATA3, ETFA, EPCAM, PPARG, KRT17, KRT19, KRT13, KRT18
